# B-cell lymphoma

Organism: Mus musculus
Source: miEAA, MNDR precursor

microRNAs (6):
mmu-mir-20a, mmu-mir-19a, mmu-mir-92a-1, mmu-mir-17, mmu-mir-19b-1, mmu-mir-18a
